Organism: Rattus norvegicus
Source: miEAA, GO Annotations indirect mature

microRNAs (3):
rno-miR-199a-5p rno-miR-146a-5p rno-miR-351-3p

microRNA set: CD40 receptor complex (GO:0035631)
